Organism: Rattus norvegicus
Source: miEAA, Cellular miRNAome Highly expressed mature

microRNAs (4):
rno-let-7i-5p, rno-miR-100-5p, rno-miR-143-3p, rno-miR-21-5p

microRNA set: Highly expressed in Mesenchymal stem cell derived
